Set: MG(20:3(11Z,14Z,17Z)/0:0/0:0)
Species: Homo sapiens
Database: Harmonizome dataset HMDB Metabolites of Enzymes
Link: http://www.hmdb.ca/metabolites/HMDB11575
Set type: metabolite
Association: protein-metabolite associations by manual literature curation
Measurement: association by literature curation

Genes (8):
MOGAT3, AGK, MGLL, ENPP6, MOGAT1, MOGAT2, ACP6, LIPE
